# hydrogen peroxide channel activity

Organism: Bos taurus
Source: Gene Ontology annotations
Aspect: molecular function
Evidence codes: IEA electronic annotation

Enables the energy-independent facilitated diffusion of H2O2 through a transmembrane aqueous pore or channel.

Genes annotated directly (1):
- A0AAF6YHR7: enables, IEA

Identifier: GO:0140070
Parent terms: is a channel activity
